Organism: Sus scrofa
Source: Gene Ontology annotations
Aspect: biological process
Evidence codes: IBA biological aspect of ancestor; IEA electronic annotation; ISS sequence or structural similarity

Genes annotated directly (5):
- ARHGAP24 (Rho GTPase activating protein 24): involved in, IBA
- EVL (Enah/Vasp-like): involved in, IEA
- KANK1 (KN motif and ankyrin repeat domains 1): involved in, IEA
- STAP1 (signal transducing adaptor family member 1): involved in, IEA
- TACSTD2 (tumor associated calcium signal transducer 2): involved in, ISS

GO term: negative regulation of ruffle assembly
Any process that stops, prevents or reduces the frequency, rate or extent of ruffle assembly.
Identifier: GO:1900028
Synonyms: down regulation of membrane ruffle formation; down regulation of membrane ruffling; negative regulation of membrane ruffle formation; negative regulation of membrane ruffling
Parent terms: is a negative regulation of plasma membrane bounded cell projection assembly; is a regulation of ruffle assembly
Regulates: negatively regulates ruffle assembly
